Pathway: NPAS4 regulates expression of target genes
Species: Rattus norvegicus
Database: Reactome, Enrichment Map gene sets
Identifier: R-RNO-9768919.1
Note: members projected from human orthologs

Genes (5):
Arnt, Arnt2, Bmal1, Maged1, Npas4
